# hsa-miR-592

Organism: Homo sapiens
Source: Harmonizome dataset TargetScan Predicted Conserved microRNA Targets
Set type: microRNA
Association: target gene-microRNA associations predicted using conserved miRNA seed sequences
Measurement: association by computational motif search

microRNA 592. microRNAs (miRNAs) are short (20-24 nt) non-coding RNAs that are involved in post-transcriptional regulation of gene expression in multicellular organisms by affecting both the stability and translation of mRNAs. miRNAs are transcribed by RNA polymerase II as part of capped and polyadenylated primary transcripts (pri-miRNAs) that can be either protein-coding or non-coding. The primary transcript is cleaved by the Drosha ribonuclease III enzyme to produce an approximately 70-nt stem-loop precursor miRNA (pre-miRNA), which is further cleaved by the cytoplasmic Dicer ribonuclease to generate the mature miRNA and antisense miRNA star (miRNA*) products. The mature miRNA is incorporated into a RNA-induced silencing complex (RISC), which recognizes target mRNAs through imperfect base pairing with the miRNA and most commonly results in translational inhibition or destabilization of the target mRNA. The RefSeq represents the predicted microRNA stem-loop. [provided by RefSeq, Sep 2009] (NCBI Entrez Gene Database, 693177)

Genes (170):
ARHGEF9, LRRC4C, MTHFD2L, UVRAG, ERBB3, NRDE2, PTHLH, TFAP2A, DENND11, LRRFIP2, AMELY, STX16, PTPRD, BCL11A, GDF11, UBAP1, PLA2G3, CERS6, AMELX, ATP8B2, FOXO3, GLCE, F8, CYP1B1, ZSWIM6,
ADNP, RFX1, EIF4E, LUZP2, ACVR2B, SOX9, PELI3, SYNE4, ZNF292, INO80E, HOXC9, COL8A2, HEXIM1, GPR158, MTMR14, SNCA, SLC25A43, LMO3, TEAD1, RER1, SLC8A1, NKX2-1, ATP9A, DPP3, BEND4,
CSNK1A1, NKIRAS2, ARHGAP42, ZFYVE28, GEMIN8, TESK1, SRBD1, PLXNA2, USP51, ACVR2A, EEF1AKMT2, DCAF12, ARHGEF4, G3BP2, UBE2D3, DHX15, ZMYND11, PDE3A, NRP2, ZNF706, CHRNB2, AGER, THSD4, RAB3B, PEDS1,
VPS37A, GJB7, VAX1, HMGN2, HPS6, OLA1, GIGYF2, TCF12, ARHGAP23, GALNT2, CPLX2, GOLGA1, ABCA1, EIF4E3, FOXO1, LANCL2, CARNMT1, PDE4D, TARBP2, DIS3, LRRC59, TMEM87A, TCF20, PHKA2, AMER1,
SHISA6, SHE, GAB2, HNRNPF, CTNNB1, VEGFB, QTMAN, ZNF19, ZDHHC3, CAVIN1, RALGAPB, ANK3, SP1, CDIN1, SEPTIN3, UBE2K, ZNF280C, OSM, MAF, NEUROD2, TAB2, PLCXD3, HYCC2, FAT2, PAX2,
KDM6B, METTL8, OPHN1, CSNK1G1, ATXN7, DLG2, DYRK1A, IDE, WDR72, ZCCHC24, NRK, KL, ANKRD13B, PCDH7, NRXN3, BHLHE41, ADO, SLC7A1, STUM, RPS6KA3, GPC6, RASL10B, SMAD4, LEPROT, HNRNPA3,
OTULINL, CBX5, VPS13D, PTPRJ, PHIP, LAMC1, BCL11B, IGF1R, BRWD1, PCDH19, ZCCHC14, HLF, BNC2, HIC2, SARM1, MAFG, TANC2, ILDR2, C5orf24, RBM8A

Link: http://www.targetscan.org/cgi-bin/targetscan/vert_70/targetscan.cgi?mirg=hsa-miR-592
